Organism: Homo sapiens
Source: miEAA, MNDR precursor

microRNAs (2):
- hsa-let-7f-1
- hsa-let-7a-2

microRNA set: Acute t cell leukemia
